Set: Metaphase Chromosome Alignment (GO:0051310)
Species: Homo sapiens
Database: Enrichr library GO Biological Process 2026
Set type: genes annotated to a Gene Ontology biological process
Resource: http://www.geneontology.org/

Genes (62):
- ANKRD53 (ankyrin repeat domain 53)
- BECN1 (beclin 1)
- BOD1 (biorientation of chromosomes in cell division 1)
- CCDC66 (coiled-coil domain containing 66)
- CCNB1 (cyclin B1)
- CDC23 (cell division cycle 23)
- CDCA8 (cell division cycle associated 8)
- CENPA (centromere protein A)
- CENPE (centromere protein E)
- CENPF (centromere protein F)
- CENPQ (centromere protein Q)
- CEP55 (centrosomal protein 55)
- CHMP1A (charged multivesicular body protein 1A)
- CHMP1B (charged multivesicular body protein 1B)
- CHMP2A (charged multivesicular body protein 2A)
- CHMP2B (charged multivesicular body protein 2B)
- CHMP3 (charged multivesicular body protein 3)
- CHMP4A (charged multivesicular body protein 4A)
- CHMP4B (charged multivesicular body protein 4B)
- CHMP4C (charged multivesicular body protein 4C)
- CHMP5 (charged multivesicular body protein 5)
- CHMP6 (charged multivesicular body protein 6)
- CHMP7 (charged multivesicular body protein 7)
- CUL3 (cullin 3)
- DCTN2 (dynactin subunit 2)
- EML3 (EMAP like 3)
- EML4 (EMAP like 4)
- GEM (GTP binding protein overexpressed in skeletal muscle)
- H3-3A (H3.3 histone A)
- H3-5 (H3.5 histone)
- H3-7 (H3.7 histone (putative))
- H3Y1 (H3.Y histone 1)
- H3Y2 (H3.Y histone 2)
- INCENP (inner centromere protein)
- KIF14 (kinesin family member 14)
- KIF18A (kinesin family member 18A)
- KIF22 (kinesin family member 22)
- KIF2B (kinesin family member 2B)
- KIF2C (kinesin family member 2C)
- KIFC1 (kinesin family member C1)
- KPNB1 (karyopherin subunit beta 1)
- MAP1S (microtubule associated protein 1S)
- NDC80 (NDC80 kinetochore complex component)
- NUDC (nuclear distribution C, dynein complex regulator)
- NUP62 (nucleoporin 62)
- PDCD6IP (programmed cell death 6 interacting protein)
- PIBF1 (progesterone immunomodulatory binding factor 1)
- PINX1 (PIN2 (TERF1) interacting telomerase inhibitor 1)
- PSRC1 (proline and serine rich coiled-coil 1)
- RAB11A (RAB11A, member RAS oncogene family)
- RRS1 (regulator of ribosome synthesis 1)
- SACK1D (scaffolding CK1 anchoring protein D)
- SEH1L (SEH1 like nucleoporin)
- SKA1 (spindle and kinetochore associated complex subunit 1)
- SKA2 (spindle and kinetochore associated complex subunit 2)
- SKA3 (spindle and kinetochore associated complex subunit 3)
- SPDL1 (spindle apparatus coiled-coil protein 1)
- SPICE1 (spindle and centriole associated protein 1)
- TRAPPC12 (trafficking protein particle complex subunit 12)
- VPS4A (vacuolar protein sorting 4 homolog A)
- VPS4B (vacuolar protein sorting 4 homolog B)
- ZW10 (zw10 kinetochore protein)
